Gene set: icam1
Species: Homo sapiens
Database: Harmonizome dataset GeneRIF Biological Term Annotations
Description: intercellular adhesion molecule 1. This gene encodes a cell surface glycoprotein which is typically expressed on endothelial cells and cells of the immune system. It binds to integrins of type CD11a / CD18, or CD11b / CD18 and is also exploited by Rhinovirus as a receptor. [provided by RefSeq, Jul 2008] (NCBI Entrez Gene Database, 3383)
Set type: biological term
Association: gene-biological term associations from literature-supported statements describing functions of genes
Measurement: association by literature curation

Genes (219):
CCL2, MIR221, MMP14, IL24, HLA-C, ITGA2B, PARP1, VIP, AGER, CD48, IL11, ICAM2, EGFR, PPARA, IFNG, CAV1, IKBKB, CD81, MAPK9, PLG, RAB5A, SELPLG, ARG2, THBD, DICER1,
RORA, MTOR, RPS6KB1, CDC42, SPHK1, PLA2G2A, CCL15, VCAM1, CXCL10, NFKB1, MIR21, ITGAM, SYK, MYADM, ICAM1, EDN1, CNR2, NFKBIA, LIF, TNFSF4, IL17A, MAPK14, E2F1, ABO, CYTH1,
SERPINE1, ACTN1, PECAM1, MMP9, S100A7, MET, IL6, SLC7A8, CRP, MIA, ADAM17, S1PR1, ACTN4, CCL17, CSF2RB, PARG, TIMP1, CD80, VAV1, IL1A, SELP, ITGAV, SRC, F2, CXCR4,
ITGA4, NOD1, WAS, ID1, RHOG, MAPK8, GRP, LTF, TGFA, STAT3, MAPKAPK2, CEBPB, PTGER1, IL1B, CXCR1, S100B, EGLN2, ETS1, MAPK7, CEACAM1, CD151, PRKCD, GPX1, SELE, CD44,
GATA6, CXCL1, CCL7, IL33, ITGB1, ID3, CCN6, TLR4, ICAM3, MMP1, TNFSF11, BCL2, CD68, CX3CL1, ITGB3, LPA, NR1H4, FASLG, ARHGEF12, JUN, ITGAL, MIR222, CD58, CD40LG, SPP1,
ADM, ITGB2, IL21, NFE2L2, ADIPOQ, CD36, STAT1, CD14, CXCL12, AKT2, PTK2, FYB1, NFATC1, IL18, PCNA, IL12A, CFL1, ERG, CDH1, CHUK, FN1, IFNB1, TP53, CD59, IL32,
ZFP36, ITGA5, CD9, SNCA, CD209, IL1RN, TLN1, CD40, IL19, HMOX1, PNPLA2, MIF, EPHA2, CXCL2, SLC3A2, TNF, SVEP1, VEGFA, CFTR, MIR339, RHOA, CTTN, RACK1, NCF1, TLR3,
APOE, PPARG, ILK, CRKL, NOTCH1, CCN3, SIRT1, HMGB1, RAC1, MAPK3, IRF1, ARHGEF2, LEP, MIR31, MIR17, GATA3, IFI16, CX3CR1, PIK3CA, NCK1, FERMT3, SRPX2, FGA, GSK3B, FGG,
PTEN, AKT1, CXCL8, CD3E, IL2RA, ROCK2, GDF15, MAPK1, MTHFR, CSK, IL23A, SELL, NOD2, MARCHF9, RELA, VIM, SPN, MUC1, NEU1
